Gene list: Oils, Volatile
Species: Homo sapiens
Database: Harmonizome dataset CTD Gene-Chemical Interactions
Link: http://ctdbase.org/detail.go?type=chem&acc=D009822
Set type: chemical
Association: gene-chemical associations by manual literature curation
Measurement: association by literature curation

Genes (7):
ALOX5, CD69, IL2, NFATC2, NFKBIA, PRKCD, TRPV1
